# EHF (ETS homologous factor)

Organism: Homo sapiens
Source: ChEA3 tissue library, pancreas
Content: genes co-expressed with the factor in samples of this tissue

Co-expressed genes (300):
PDP1, ADAM9, TGFA, RP11-443P15.2, HIF1A, NTN4, CAPN2, DLST, TLR3, TM7SF3, PCDHGB5, PARP4, EPS8, PLSCR1, TMEM87B, CTNND1, FGFBP1, TTC9, FAM3C2P, PTPRK, SYPL1, MAL2, AC090094.1, TNFSF10, ZDHHC5,
SEL1L3, OSMR, ALDH3A1, CCDC6, GALNT3, CD2AP, B4GALT5, ALDH1A3, CLINT1, NRP1, LIPH, TNFRSF21, SDCBP, RCN1P1, MGST1, ARHGAP20, CST4, POF1B, IFNAR1, JRKL, ITPRID2, STAU1, OSBP, ZHX2, PLS1,
ERAP1, ERLIN2, DCBLD2, TRIM25, CD44, AKR1C3, HNRNPUL2, MAML2, PSEN1, TNFSF11, FAM3C, MBOAT1, KCTD3, ACSL3, AADACP1, FAM110C, MED1, GNG12, SPTLC2, NAMPT, ATP1A1, ITGA2, FDFT1, DEFB1, BARX2,
TNFRSF10A, CCRL2, CD59, CTD-2514C3.1, RP11-444K7.8, ACSL4, ESRP1, JOSD1, ACSS2, INSIG2, CDCP1, CLDN1, ANXA4, SIPA1L1, RP11-707M1.1, ADGRF1, SERINC3, AKR1C1, AC097523.3, JPH1, AKR1C2, CPA4, MRPL42P4, C1orf116, DUSP4,
SH3RF1, RP11-64D22.5, CFTR, TRIM44, SAA2-SAA4, OR4X2, GPRC5B, NCOA7, GSR, VTCN1, RALGAPB, CASP7, CLMN, STS, ITGB1, GOLPH3L, CST1, PAQR5, RTP4, RBM47, BCAT1, ATP8B1, SLC7A11, ELOVL6, STK24,
NBR1, STEAP4, UGT2A3, CTC-429P9.4, TMTC2, AKR1B1, GBP3, DOCK9, UBE2H, MYZAP, SLC12A2, DLG3, BACE2, FBXO34, LRRC37A6P, PICALM, AHR, WASHC5, EMP1, ARSH, SLC4A4, SMCO2, PDLIM5, CHST15, TC2N,
HNRNPUL2-BSCL2, MALL, RP11-535N6.2, CASP4, SERPINB2, ANXA2, ITGB6, GRHL2, PCDHGA3, CD274, HERC6, CAB39, BDKRB2, TRIM16, RDH10, ACBD5, AC009237.11, TRIM16L, NOP9, LPAR1, AKR1C7P, ACSL5, STX19, NFKBIZ, GALNT5,
RPN2, PLAAT2, MMP7, ALDH3A2, DDO, ZFP91, LIPM, NR1H4, SLC34A2, SERPINA3, TTI1, NEK7, LASP1, ZNF137P, AC005336.4, FAM120A, TRIB2, RCOR1, DTX3L, ARHGAP23P1, MRE11P1, LPCAT3, C3, VNN2, TSPAN8,
MTUS1, ABCB11, BICC1, SDR42E1, BIVM-ERCC5, LIF, KCTD9, P2RY2, RP11-340I6.4, TMEM139, TPT1P2, ZNF311, KRT23, RP11-47G11.2, CTC-436P18.5, ASPH, HNMT, RASA1, ANO1, AKR1B1P8, AC013268.3, CTD-2132N18.3, CFB, EPHX1, OR8R1P,
TIGD2, DERL1, RP11-107C10.1, GNPNAT1, AP2B1, HRCT1, NFE2L2, MYO5B, ARB2BP, IFNB1, CLDN12, PPTC7, ITGA6, PCSK9, PI4K2B, GRAMD1C, YAP1P2, CST2, TOM1L1, INPP1, HMGCS1, AHCYL1, MAP4K4, ZKSCAN8P1, HLA-DRB2,
PARP9, CALHM3, TRAM1, ATG16L1, CNGA1, PLEKHG7, SPP1, PATL1, TMEM168, IL1RN, KLF5, GSTA7P, MGAT5, FERMT1, CEACAM7, CRP, AHCYL2, LRG1, PITRM1, SLC44A1, GPD2, AREL1, SLPI, FDPS, IFITM4P,
PDGFD, RP11-989E6.13, GMPR2, RP5-862P8.2, PTGFRN, OR4C6, SLC39A11, TGFBR2, KRT80, TOP1, F3, IL1R1, RP11-468E2.1, IGKV1OR-3, OR7E102P, RPS10P20, COPA, TACC1, MET, RTN3, PPP2R5E, TMEM62, IFI27, BMAL2, INPP4B
